Organism: Mus musculus
Source: Gene Ontology annotations
Aspect: biological process
Evidence codes: IMP mutant phenotype

Genes annotated directly (3):
- Ascl1 (achaete-scute family bHLH transcription factor 1): acts upstream of or within, IMP PMID:12885554
- Cacna1a (calcium channel, voltage-dependent, P/Q type, alpha 1A subunit): acts upstream of or within, IMP (results in development of medial vestibular nucleus) PMID:8719615
- Kcne1 (potassium voltage-gated channel, Isk-related subfamily, member 1): involved in, IMP PMID:11223304

GO term: vestibular nucleus development
The process whose specific outcome is the progression of the vestibular nucleus over time, from its formation to the mature structure.
Identifier: GO:0021750
Parent terms: is a neural nucleus development; part of pons development; part of medulla oblongata development
